Organism: Homo sapiens
Source: miEAA, miRTarBase mature

microRNAs (47):
hsa-miR-6765-3p, hsa-miR-6799-5p, hsa-miR-6134, hsa-miR-5193, hsa-miR-5692b, hsa-miR-449a, hsa-miR-4728-5p, hsa-miR-1233-5p, hsa-miR-3617-5p, hsa-miR-6778-5p, hsa-miR-5692a, hsa-miR-6779-5p, hsa-miR-194-3p, hsa-miR-423-5p, hsa-miR-5196-3p, hsa-miR-98-5p, hsa-miR-5692c, hsa-miR-660-3p, hsa-miR-34c-5p, hsa-miR-6851-5p, hsa-miR-30b-3p, hsa-miR-149-5p, hsa-miR-374b-5p, hsa-miR-1-3p, hsa-miR-369-3p,
hsa-miR-3689b-3p, hsa-miR-3978, hsa-miR-4688, hsa-miR-641, hsa-miR-154-5p, hsa-miR-3689a-3p, hsa-miR-6780a-5p, hsa-miR-6785-5p, hsa-miR-6883-5p, hsa-miR-34a-5p, hsa-miR-374a-5p, hsa-miR-335-5p, hsa-miR-7106-5p, hsa-miR-3689d, hsa-miR-449b-5p, hsa-miR-3689c, hsa-miR-149-3p, hsa-miR-1296-5p, hsa-miR-1273h-5p, hsa-miR-6743-5p, hsa-miR-486-3p, hsa-miR-3184-5p

microRNA set: UST
